# XL228

Organism: Homo sapiens
Source: Harmonizome dataset DGIdb Drug Targets 2026
Set type: drug
Association: protein-drug associations by data aggregation and curation
Measurement: association by data aggregation

Genes (7):
IGF1R, SRC, ABL1, AURKA, FGFR2, FGFR3, FGFR1

Link: https://dgidb.org/results?searchType=drug&searchTerms=XL228
